# BIOCARTA_PPARG_PATHWAY

Organism: Homo sapiens
Source: MSigDB C2, Enrichment Map gene sets

Genes (8):
- CREBBP (CREB binding lysine acetyltransferase)
- EP300 (EP300 lysine acetyltransferase)
- LPL (lipoprotein lipase)
- MED1 (mediator complex subunit 1)
- NCOA1 (nuclear receptor coactivator 1)
- PPARG (peroxisome proliferator activated receptor gamma)
- PPARGC1A (PPARG coactivator 1 alpha)
- RXRA (retinoid X receptor alpha)
